microRNA set: odontogenesis of dentin-containing tooth (GO:0042475)
Species: Rattus norvegicus
Database: miEAA, GO Annotations indirect mature

microRNAs (9):
rno-miR-146a-5p, rno-miR-200a-3p, rno-miR-221-3p, rno-miR-222-3p, rno-miR-24-3p, rno-miR-30b-5p, rno-miR-34a-3p, rno-miR-351-3p, rno-miR-503-5p
